Organism: Mus musculus
Source: miEAA, GO Annotations indirect mature

microRNAs (36):
- mmu-miR-1192
- mmu-miR-129-5p
- mmu-miR-149-5p
- mmu-miR-24-3p
- mmu-miR-26a-5p
- mmu-miR-27a-3p
- mmu-miR-301b-3p
- mmu-miR-3065-5p
- mmu-miR-30a-5p
- mmu-miR-30b-5p
- mmu-miR-30c-5p
- mmu-miR-30d-5p
- mmu-miR-30e-5p
- mmu-miR-3108-5p
- mmu-miR-340-5p
- mmu-miR-369-3p
- mmu-miR-374b-5p
- mmu-miR-381-3p
- mmu-miR-384-5p
- mmu-miR-466d-5p
- mmu-miR-466h-5p
- mmu-miR-466i-5p
- mmu-miR-466j
- mmu-miR-466k
- mmu-miR-466l-5p
- mmu-miR-466m-5p
- mmu-miR-466n-5p
- mmu-miR-467f
- mmu-miR-495-3p
- mmu-miR-504-5p
- mmu-miR-539-3p
- mmu-miR-592-5p
- mmu-miR-599
- mmu-miR-669m-3p
- mmu-miR-669m-5p
- mmu-miR-669n

microRNA set: osteoclast proliferation (GO:0002158)
